Phenotype: Femoral hernia
Species: Homo sapiens
Database: Human Phenotype Ontology gene annotations
Description: A hernia which occurs just below the inguinal ligament, where abdominal contents pass through a naturally occurring weakness called the femoral canal.
Identifier: HP:0100541
Synonyms: Crural hernia
Parent terms: is a Hernia of the abdominal wall

Genes with this phenotype in their diseases (18):
- ATP7A (ATPase copper transporting alpha): Occipital horn syndrome (ORPHA:198, occasional)
- CAMSAP1 (calmodulin regulated spectrin associated protein 1): cortical dysplasia, complex, with other brain malformations 12 (OMIM:620316, 1/7)
- COL1A1 (collagen type I alpha 1 chain): Arthrochalasia Ehlers-Danlos syndrome (ORPHA:1899, occasional)
- COL1A2 (collagen type I alpha 2 chain): Arthrochalasia Ehlers-Danlos syndrome (ORPHA:1899, occasional)
- DIS3L2 (DIS3 like 3'-5' exoribonuclease 2): Perlman syndrome (ORPHA:2849, occasional)
- DVL1 (dishevelled segment polarity protein 1): Autosomal dominant Robinow syndrome (ORPHA:3107, occasional)
- DVL3 (dishevelled segment polarity protein 3): Autosomal dominant Robinow syndrome (ORPHA:3107, occasional)
- EFEMP1 (EGF-like fibulin extracellular matrix protein 1): cutis laxa, autosomal recessive, type 1d (OMIM:620780, 1/1)
- EHMT1 (euchromatic histone lysine methyltransferase 1): Kleefstra syndrome due to 9q34 microdeletion (ORPHA:96147, occasional)
- FANCB (FA complementation group B): VACTERL with hydrocephalus (ORPHA:3412, occasional)
- FZD2 (frizzled class receptor 2): Autosomal dominant Robinow syndrome (ORPHA:3107, occasional)
- PTDSS1 (phosphatidylserine synthase 1): Lenz-Majewski hyperostotic dysplasia (ORPHA:2658, frequent)
- SLC26A2 (solute carrier family 26 member 2): Achondrogenesis type 1B (ORPHA:93298, frequent)
- SLC2A10 (solute carrier family 2 member 10): Arterial tortuosity syndrome (ORPHA:3342, frequent)
- SMAD4 (SMAD family member 4): Myhre syndrome (ORPHA:2588, occasional)
- TBX1 (T-box transcription factor 1): DiGeorge syndrome (OMIM:188400)
- TRIP11 (thyroid hormone receptor interactor 11): Achondrogenesis type 1A (ORPHA:93299, frequent)
- WNT5A (Wnt family member 5A): Autosomal dominant Robinow syndrome (ORPHA:3107, occasional)
